Set: GOBP_CELL_CELL_JUNCTION_ORGANIZATION
Species: Homo sapiens
Database: MSigDB 2026.2.Hs, GO biological process
Description: cell-cell junction organization
Exact source: GO:0045216

Members (186):
EPHA2, TJP2, RAC1, CDH22, PARD6A, ACE2, CDH3, CDH10, PRKCI, TJP1, ARL2, CLDN5, TLN2, CLDN7, RDX, IL17A, GJB2, SMAD7, CDH4, GJB6, ACE, PATJ, ADAM10, DSG2, MARVELD2,
WDR1, ADD1, GJA1, CSK, KIFC3, INAVA, UGT8, CXADR, CDH12, CDH26, SMAD3, CRB3, PKP3, PIP5K1C, PKP2, NLGN4X, SNAI1, FLOT1, NPHP4, PRKCA, CDH24, PLEKHA7, PARD6B, CDH2, ZNF703,
JAM3, MIR105-1, NLGN2, LIMS2, MYLK3, CDH9, MTSS1, MYO1C, EFNB2, APC, BMP6, CD177, NPHS1, IKBKB, LSR, CNTNAP1, GJA4, TGFB1, FERMT2, SLC39A9, PRTN3, F2RL1, CDH13, CDH6, HIPK1,
CDHR3, JUP, GDF2, TGFB2, STRN, JAK1, CDH15, MARVELD3, ILDR1, PAK2, CNTNAP2, CTNNA1, GJB1, GJD3, OCEL1, CDH1, OCLN, CLDN19, CLDN9, APLNR, F2R, LIMS1, CTNNB1, CDH5, VEGFA,
CDH19, CAV1, RHOC, FRMPD2, DSG3, KIRREL1, CLDN3, CAMSAP3, ESAM, CSF1R, EPB41L3, MPDZ, DSG1, ACTB, TNF, PTPRO, PKHD1, EPHB2, WHRN, MICALL2, SNAI2, DLG1, ROCK1, F11R, CDH17,
ABI2, ROCK2, TBCD, GJA5, ACTG1, FBF1, FLCN, ACVRL1, PKP1, NR1H4, MIR142, TGFB3, RHOA, IL1B, CDH11, DSP, PKP4, CDH7, PDCD6IP, PKN2, TJP3, CLDN18, PRKACA, EPHA4, MPP7,
LIM2, CD9, FSCN1, TBX5, PTPN23, TGFBR1, CDH8, TLN1, ABCC8, JAK2, PRKCH, POF1B, AMOT, RAMP2, CLDN11, IRX3, CLDN1, PLEC, FER, AGT, CDH20, NPHP1, RAB13, AFDN, AJM1,
GJC1, PECAM1, PARD3, CDH18, ANK2, TRPV4, CLDN6, VCL, ECT2, GRHL2, DSC1
